Organism: Mus musculus
Source: Rat Genome Database disease ontology annotations
Evidence codes: IAGP association of genotype and phenotype; IEP expression pattern; ISO sequence orthology

Genes annotated directly (143):
- Abcc8 (ATP-binding cassette, sub-family C member 8): ISO from ClinVar PMID:16613899
- Actb (actin, beta): ISO from ClinVar PMID:25741868
- Actg1 (actin, gamma, cytoplasmic 1): ISO from ClinVar PMID:25741868
- Adamts16 (ADAM metallopeptidase with thrombospondin type 1 motif 16): ISO PMID:24983376; ISO PMID:32037220
- Aff3 (AF4/FMR2 family, member 3): ISO from ClinVar PMID:25741868
- Ankrd11 (ankyrin repeat domain 11): ISO from ClinVar PMID:25413698
- Anxa5 (annexin A5): ISO PMID:19376566
- Apc (APC, WNT signaling pathway regulator): ISO from ClinVar PMID:17963004
- Ar (androgen receptor): ISO PMID:15472213; ISO PMID:15757859; ISO from ClinVar PMID:20305676
- Arcn1 (archain 1): ISO from ClinVar PMID:25741868
- Arid1b (AT-rich interaction domain 1B): ISO from ClinVar PMID:10361086
- Armc9 (armadillo repeat containing 9): ISO from ClinVar PMID:17576681
- Arx (aristaless related homeobox): ISO from ClinVar PMID:25741868
- Atp1a3 (ATPase, Na+/K+ transporting, alpha 3 polypeptide): ISO from ClinVar PMID:25741868
- Atrx (ATRX, chromatin remodeler): ISO from CTD PMID:19291773; ISO from ClinVar PMID:28492532
- Bcl2l1 (BCL2-like 1): ISO from CTD PMID:26050606
- Bicd2 (BICD cargo adaptor 2): ISO from ClinVar PMID:25741868
- Brd4 (bromodomain containing 4): ISO from ClinVar PMID:19828451
- Brf1 (BRF1, RNA polymerase III transcription initiation factor 90 kDa subunit): ISO from ClinVar PMID:25561519
- Casp3 (caspase 3): ISO from CTD PMID:26050606; ISO PMID:29606031
- Cbl (Cbl proto-oncogene): ISO from CTD PMID:20694012
- Cdan1 (codanin 1): ISO from ClinVar PMID:25741868
- Cdk13 (cyclin dependent kinase 13): ISO from ClinVar PMID:25741868
- Cftr (CF transmembrane conductance regulator): IEP PMID:22777528
- Chd4 (chromodomain helicase DNA binding protein 4): ISO from ClinVar PMID:25741868
- Chd7 (chromodomain helicase DNA binding protein 7): ISO from ClinVar PMID:16400610
- Chrm3 (cholinergic receptor, muscarinic 3, cardiac): ISO from CTD PMID:22077972
- Chrng (cholinergic receptor, nicotinic, gamma polypeptide): ISO from ClinVar PMID:16826520
- Cltc (clathrin heavy chain): ISO from ClinVar PMID:25741868
- Col11a1 (collagen, type XI, alpha 1): ISO from ClinVar PMID:23967202
- Crebbp (CREB binding protein): ISO from ClinVar PMID:25741868
- Cul4b (cullin 4B): ISO from ClinVar PMID:17236139
- Dhcr7 (7-dehydrocholesterol reductase): ISO from ClinVar PMID:25741868
- Dnmt3a (DNA methyltransferase 3A): ISO from ClinVar PMID:25741868
- Dpagt1 (dolichyl-phosphate N-acetylglucosaminephosphotransferase 1): ISO from ClinVar PMID:22742743
- Dync1h1 (dynein cytoplasmic 1 heavy chain 1): ISO from ClinVar PMID:25741868
- Ebf3 (early B cell factor 3): ISO from ClinVar PMID:25741868
- Ep300 (E1A binding protein p300): ISO from ClinVar PMID:25741868
- Esr1 (estrogen receptor 1 (alpha)): ISO PMID:20951417
- Fas (Fas cell surface death receptor): ISO PMID:29606031
- Fat4 (FAT atypical cadherin 4): ISO from ClinVar PMID:25741868
- Fbn1 (fibrillin 1): ISO from ClinVar PMID:21594993
- Fbn2 (fibrillin 2): ISO from ClinVar PMID:28492532
- Fgfr2 (fibroblast growth factor receptor 2): ISO from ClinVar PMID:10067911
- Fgfr3 (fibroblast growth factor receptor 3): ISO from ClinVar PMID:10053006
- Foxp1 (forkhead box P1): ISO from ClinVar PMID:16199547
- Foxred1 (FAD-dependent oxidoreductase domain containing 1): ISO from ClinVar PMID:16199547
- Fras1 (Fraser extracellular matrix complex subunit 1): ISO from ClinVar PMID:24700879
- Gfer (growth factor, augmenter of liver regeneration): ISO PMID:17918708
- Gli2 (GLI-Kruppel family member GLI2): ISO from ClinVar PMID:25741868
- Gnas (GNAS complex locus): ISO from ClinVar PMID:21525160
- Gpx4 (glutathione peroxidase 4): ISO from CTD PMID:26050606
- Grin2b (glutamate receptor, ionotropic, NMDA2B (epsilon 2)): ISO from ClinVar PMID:27818011
- Hcfc1 (host cell factor C1): ISO from ClinVar PMID:25741868
- Hdac2 (histone deacetylase 2): ISO from ClinVar PMID:11302704
- Hesx1 (homeobox gene expressed in ES cells): ISO from ClinVar PMID:19093031
- Hibch (3-hydroxyisobutyryl-Coenzyme A hydrolase): ISO from ClinVar PMID:25741868
- Hnrnpk (heterogeneous nuclear ribonucleoprotein K): ISO from ClinVar PMID:25741868
- Hoxd13 (homeobox D13): ISO PMID:17216618
- Hsf1 (heat shock factor 1): ISO PMID:21480429
- Htra2 (HtrA serine peptidase 2): ISO PMID:16563141
- Igf1r (insulin-like growth factor I receptor): ISO PMID:7473418
- Insl3 (insulin-like 3): IAGP from MouseDO; ISO from OMIM; ISO PMID:12601553; 2 more
- Kansl1 (KAT8 regulatory NSL complex subunit 1): ISO from ClinVar PMID:25741868
- Kat6b (K(lysine) acetyltransferase 6B): ISO from ClinVar PMID:25741868
- Kdm5a (lysine demethylase 5A): ISO PMID:24679876
- Kif1a (kinesin family member 1A): ISO from ClinVar PMID:25741868
- Kmt2d (lysine (K)-specific methyltransferase 2D): ISO from ClinVar PMID:25741868
- Kras (Kras proto-oncogene, GTPase): ISO from ClinVar PMID:16474404
- Lins1 (lines homolog 1): ISO from ClinVar PMID:28492532
- Magel2 (MAGE family member L2): ISO from ClinVar PMID:25473036
- Map2k2 (mitogen-activated protein kinase kinase 2): ISO from ClinVar PMID:17366577
- Map3k7 (mitogen-activated protein kinase kinase kinase 7): ISO from ClinVar PMID:25741868
- Mefv (Mediterranean fever): ISO from ClinVar PMID:10364520
- Megf8 (multiple EGF-like-domains 8): ISO from ClinVar PMID:25741868
- Mettl23 (methyltransferase like 23): ISO from ClinVar PMID:25741868
- Mks1 (MKS transition zone complex subunit 1): ISO from ClinVar PMID:16415886
- Msx1 (msh homeobox 1): ISO PMID:18222913
- Naa15 (N(alpha)-acetyltransferase 15, NatA auxiliary subunit): ISO from ClinVar PMID:25741868
- Nf1 (neurofibromin 1): ISO from ClinVar PMID:10712197
- Nfkbia (nuclear factor of kappa light polypeptide gene enhancer in B cells inhibitor, alpha): IEP PMID:22777528
- Ngf (nerve growth factor): ISO PMID:22490502
- Nipbl (NIPBL cohesin loading factor): ISO from ClinVar PMID:15146186
- Nono (non-POU-domain-containing, octamer binding protein): ISO from ClinVar PMID:25741868
- Nr5a1 (nuclear receptor subfamily 5, group A, member 1): ISO from ClinVar PMID:17656604
- Nsd1 (nuclear receptor-binding SET-domain protein 1): ISO from ClinVar PMID:15452385
- Nsd2 (nuclear receptor binding SET domain protein 2): ISO from ClinVar PMID:23823660
- Nup188 (nucleoporin 188): ISO from ClinVar PMID:25741868
- Ocrl (OCRL, inositol polyphosphate-5-phosphatase): ISO from ClinVar PMID:21031565
- Ogt (O-linked N-acetylglucosamine (GlcNAc) transferase (UDP-N-acetylglucosamine:polypeptide-N-acetylglucosaminyl transferase)): ISO from ClinVar PMID:25741868
- Orc1 (origin recognition complex, subunit 1): ISO from ClinVar PMID:21358631
- Otoa (otoancorin): ISO from ClinVar PMID:28492532
- Otx2 (orthodenticle homeobox 2): ISO from ClinVar PMID:22715480
- Pclo (piccolo (presynaptic cytomatrix protein)): ISO from ClinVar PMID:25741868
- Pex5 (peroxisomal biogenesis factor 5): ISO from ClinVar PMID:25741868
- Phf6 (PHD finger protein 6): ISO from ClinVar PMID:25741868
- Phip (pleckstrin homology domain interacting protein): ISO from ClinVar PMID:25741868
- Pik3ca (phosphatidylinositol-4,5-bisphosphate 3-kinase catalytic subunit alpha): ISO from ClinVar PMID:22209294
- Plekhg2 (pleckstrin homology and RhoGEF domain containing G2): ISO from ClinVar PMID:25741868
- Plod1 (procollagen-lysine, 2-oxoglutarate 5-dioxygenase 1): ISO from ClinVar PMID:25741868
- Pmm2 (phosphomannomutase 2): ISO from ClinVar PMID:11156536
- Pold1 (polymerase (DNA directed), delta 1, catalytic subunit): ISO from ClinVar PMID:25741868
- Polg (polymerase (DNA directed), gamma): ISO from ClinVar PMID:11555352
- Ppm1d (protein phosphatase 1D magnesium-dependent, delta isoform): ISO from ClinVar PMID:25741868
- Ppp1cb (protein phosphatase 1 catalytic subunit beta): ISO from ClinVar PMID:25741868
- Ppp1r21 (protein phosphatase 1, regulatory subunit 21): ISO from ClinVar PMID:25741868
- Prkar1a (protein kinase, cAMP dependent regulatory, type I, alpha): ISO from ClinVar PMID:21651393
- Ptgs2 (prostaglandin-endoperoxide synthase 2): IEP PMID:22777528
- Ptpn11 (protein tyrosine phosphatase, non-receptor type 11): ISO from ClinVar PMID:11704759
- Puf60 (poly-U binding splicing factor 60): ISO from ClinVar PMID:18059478
- Rac1 (Rac family small GTPase 1): ISO from ClinVar PMID:25741868
- Rbbp5 (retinoblastoma binding protein 5, histone lysine methyltransferase complex subunit): ISO from ClinVar PMID:25741868
- Rela (Rela proto-oncogene, NFKB subunit): IEP PMID:22777528
- Rft1 (RFT1 homolog): ISO from ClinVar PMID:28492532
- Rps6ka3 (ribosomal protein S6 kinase A3): ISO from ClinVar PMID:10094187
- Rxfp2 (relaxin/insulin-like family peptide receptor 2): ISO PMID:12217959; ISO from ClinVar PMID:25741868
- Ryr1 (ryanodine receptor 1, skeletal muscle): ISO from ClinVar PMID:20839240
- Scn2a (sodium channel, voltage-gated, type II, alpha): ISO from ClinVar PMID:23935176
- Setd5 (SET domain containing 5): ISO from ClinVar PMID:25741868
- Sh3bp2 (SH3-domain binding protein 2): ISO from ClinVar PMID:28492532
- Smarca2 (SWI/SNF related BAF chromatin remodeling complex subunit ATPase 2): ISO from ClinVar PMID:22366787
- Smarca4 (SWI/SNF related, matrix associated, actin dependent regulator of chromatin, subfamily a, member 4): ISO from ClinVar PMID:25741868
- Smchd1 (SMC hinge domain containing 1): ISO from ClinVar PMID:25741868
- Sos1 (SOS Ras/Rac guanine nucleotide exchange factor 1): ISO from ClinVar PMID:17143282
- Sptan1 (spectrin alpha, non-erythrocytic 1): ISO from ClinVar PMID:25741868
- Srd5a2 (steroid 5 alpha-reductase 2): ISO from ClinVar PMID:25741868
- Stag2 (STAG2 cohesin complex component): ISO from ClinVar PMID:28492532
- Sts (steroid sulfatase): ISO PMID:2576297
- Syne1 (spectrin repeat containing, nuclear envelope 1): ISO from ClinVar PMID:25741868
- Syne2 (spectrin repeat containing, nuclear envelope 2): ISO PMID:26502805
- Szt2 (SZT2 subunit of KICSTOR complex): ISO from ClinVar PMID:25741868
- Taf1 (TATA-box binding protein associated factor 1): ISO from ClinVar PMID:25741868
- Tafazzin (tafazzin, phospholipid-lysophospholipid transacylase): ISO from ClinVar PMID:25741868
- Tanc2 (tetratricopeptide repeat, ankyrin repeat and coiled-coil containing 2): ISO from ClinVar PMID:25741868
- Tcf4 (transcription factor 4): ISO from ClinVar PMID:21671391
- Thoc6 (THO complex 6): ISO from ClinVar PMID:21270786; ISO from ClinVar PMID:25741868
- Tmco1 (transmembrane and coiled-coil domains 1): ISO from ClinVar PMID:25741868
- Usp9x (ubiquitin specific peptidase 9, X chromosome): ISO from ClinVar PMID:25741868
- Vars2 (valyl-tRNA synthetase 2, mitochondrial): ISO from ClinVar PMID:25741868
- Wdr44 (WD repeat domain 44): ISO from ClinVar PMID:25741868
- Wdr81 (WD repeat domain 81): ISO from ClinVar PMID:25741868
- Zbtb20 (zinc finger and BTB domain containing 20): ISO from ClinVar PMID:25741868
- Zc4h2 (zinc finger, C4H2 domain containing): ISO from ClinVar PMID:25741868

Genes annotated directly: ISO from ClinVar (29):
Adnp, Btd, Cacna1d, Cic, Col2a1, Col4a4, Dyrk1a, Erf, Ezh2, Fancd2, Fgfr1, Flna, Frmpd4, Gch1, Il1rapl1, Iqgap1, Kat6a, Kif11, Kmt2a, Med13l, Mfsd2a, Naa30, Nfix, Pax3, Ppp2r5d,
Ptchd1, Rab3gap1, Stxbp1, Ube2a

Further genes annotated to more specific terms (9):
Fbln1, Colec11, Gata4, Masp1, Alx4, Taf6, Slc26a2, Ltbp3, Smad4

Disease: cryptorchidism
A developmental defect in which a TESTIS or both TESTES failed to descend from high in the ABDOMEN to the bottom of the SCROTUM. Testicular descent is essential to normal SPERMATOGENESIS which requires temperature lower than the BODY TEMPERATURE. Cryptorchidism can be subclassified by the location of the maldescended testis.
Identifier: DOID:11383
Synonyms: Abdominal Cryptorchidism; Bilateral Cryptorchidism; Cryptorchidism, Unilateral Or Bilateral; Cryptorchism; Inguinal Cryptorchidism; Undescended Testes
Parent terms: is a disorder of sexual development; is a testicular disease
Child terms with annotated genes: 3MC syndrome 2 (3); frontonasal dysplasia 2 (1); Growth Mental Deficiency Syndrome of Myhre (2); Alazami-Yuan Syndrome (1); Autosomal Recessive Syndrome of Syndactyly, Undescended Testes and Central Nervous System Defects (1); Testicular Anomalies with or without Congenital Heart Disease (1)
